Factor: PITX3 (paired like homeodomain 3) (part 1 of 2)
Species: Homo sapiens
Database: GTRD 20.06
Method: at least one ChIP-seq meta-cluster of the factor in the promoter, -1000 to +100 bp from the transcription start site

Bound genes (3436):
AAAS, AADAT, AARS2, AASDH, ABAT, ABCA11P, ABCA12, ABCA7, ABCB10, ABCB8, ABCC5, ABCD3, ABCF2, ABHD11, ABHD13, ABHD14B, ABHD17B, ABHD17C, ABHD8, ABI1, ABLIM1, ABLIM2, ABR, ABRAXAS2, ABT1,
ABTB1, AC000123.1, AC002101.1, AC002470.1, AC003991.1, AC004839.2, AC004870.4, AC005342.1, AC005523.1, AC005540.1, AC005828.3, AC005828.4, AC005972.1, AC005972.3, AC006116.9, AC007349.2, AC007463.1, AC007728.3, AC008443.3, AC008572.1, AC008655.2, AC008676.1, AC008875.1, AC009133.4, AC009271.1,
AC009831.1, AC010319.3, AC010336.1, AC010761.5, AC010907.2, AC010969.1, AC010997.3, AC011466.1, AC011498.1, AC011731.1, AC012368.1, AC012615.4, AC015726.2, AC015795.1, AC015802.4, AC015967.1, AC016257.1, AC016556.1, AC016738.1, AC018521.4, AC018926.1, AC020659.2, AC022182.1, AC022884.1, AC023137.1,
AC023300.1, AC025465.4, AC026688.2, AC026780.2, AC026785.3, AC034102.3, AC063962.1, AC068057.1, AC069213.1, AC072062.1, AC073314.1, AC074011.1, AC074044.1, AC074194.1, AC078880.2, AC079174.1, AC079790.1, AC087292.1, AC087623.3, AC087683.2, AC090527.3, AC090948.2, AC092155.1, AC092354.1, AC092944.1,
AC092958.2, AC093248.1, AC093283.1, AC093503.1, AC093523.1, AC093627.7, AC093732.1, AC096736.1, AC100778.3, AC100830.2, AC104564.3, AC105429.1, AC107905.1, AC108142.1, AC108482.1, AC109597.2, AC110769.2, AC111152.2, AC111182.1, AC112220.2, AC118754.2, AC121761.2, AC123595.2, AC124067.1, AC129492.2,
AC132872.1, AC132872.2, AC134312.1, AC135050.4, AC135178.4, AC138512.1, AC139530.1, AC142472.1, AC145285.3, AC239868.3, AC245014.1, ACACA, ACAP3, ACBD4, ACHE, ACO2, ACOT11, ACOT2, ACOT8, ACOX2, ACOX3, ACP1, ACP2, ACSL6, ACTA2,
ACTG1, ACTL6A, ACTR10, ACTR1A, ACTR3, ACTR6, ACVR1B, ACY1, ACYP2, AD000671.3, ADAM15, ADAMTS18, ADAMTS3, ADAT1, ADCK1, ADCK5, ADD1, ADGRL2, ADGRV1, ADIPOR2, ADISSP, ADNP, ADPGK, ADPGK-AS1, ADRM1,
AF131215.2, AFMID, AGAP2-AS1, AGAP3, AGBL5, AGBL5-AS1, AGFG1, AGFG2, AGO2, AGPAT5, AHCYL1, AHCYL2, AHI1, AHI1-DT, AHSA2P, AIFM1, AIRIM, AJUBA, AK2, AK5, AK9, AKAP1, AKAP11, AKAP13, AKAP3,
AKAP6, AKIRIN2, AKR1E2, AKT2, AKTIP, AL009181.1, AL022157.1, AL022323.2, AL022396.1, AL031280.1, AL033379.1, AL034374.1, AL049569.1, AL049780.2, AL049794.2, AL049812.2, AL121944.1, AL121985.1, AL137009.1, AL157400.5, AL158847.1, AL160006.1, AL160313.1, AL161729.2, AL162391.1,
AL162595.2, AL353732.1, AL354824.1, AL355297.2, AL356019.1, AL360012.1, AL392046.1, AL392083.1, AL392172.1, AL451085.1, AL451127.1, AL513314.1, AL590714.1, AL591503.1, AL592431.2, AL663074.1, ALCAM, ALDH9A1, ALDOA, ALDOC, ALG10, ALG10B, ALG14, ALG5, ALK,
ALKBH3, ALKBH6, ALKBH7, ALPK2, AMN1, AMPD3, AMT, AMZ1, ANAPC15, ANKFN1, ANKIB1, ANKMY1, ANKRD11, ANKRD13A, ANKRD17, ANKRD19P, ANKRD24, ANKRD37, ANKRD40, ANKRD44, ANKRD54, ANKS1B, ANKZF1, ANO8, AOPEP,
AP000347.2, AP000424.2, AP000821.1, AP001025.1, AP001107.5, AP001160.3, AP001178.1, AP001267.4, AP001432.1, AP003396.3, AP005202.1, AP1G1, AP2A1, AP2B1, AP3D1, AP4B1, AP4M1, APBB2, APC, APH1A, APLF, APOL2, APPBP2, APPL1, AQP10,
AQR, ARAP3, AREL1, ARF5, ARFGEF2, ARFIP2, ARHGAP1, ARHGAP17, ARHGAP24, ARHGAP26, ARHGEF1, ARHGEF12, ARID1A, ARID1B, ARID2, ARID4A, ARL14EP, ARL16, ARL4A, ARL4D, ARL6IP1, ARL6IP6, ARMC1, ARMC5, ARMC9,
ARMCX2, ARMH4, ARNT, ARTN, ARV1, ASAH2B, ASB13, ASB6, ASH1L, ASNS, ASPG, ASPHD1, ASTE1, ASTILCS, ASXL2, ASXL3, ATAD2, ATAD3A, ATF1, ATF2, ATF6, ATF7IP, ATG101, ATG4C, ATG5,
ATG9A, ATL3, ATOSA, ATP10D, ATP11B, ATP13A2, ATP1A3, ATP1B3, ATP5F1B, ATP5F1D, ATP5IF1, ATP5MC2, ATP5PB, ATP5PF, ATP5PO, ATP6AP2, ATP6V0A2, ATP6V0B, ATP6V0D1, ATP6V0D1-DT, ATP6V0E2, ATP6V1A, ATP6V1B1, ATP6V1B2, ATP6V1E1,
ATP8A1, ATPAF2, ATR, ATRAID, ATXN10, ATXN2L, AURKAIP1, AVIL, B2M, B3GALNT2, B3GALT5, B3GNT2, B3GNT5, B4GALT4, B4GALT6, B4GAT1, B4GAT1-DT, B9D2, BABAM2, BACE1, BACH2, BAG3, BANF1, BANP, BAX,
BAZ1A-AS1, BAZ1B, BAZ2B, BBS12, BBS7-DT, BBX, BCAP29, BCAR1, BCAS3, BCKDHA, BCKDHB, BCL2L13, BCL7B, BCLAF1, BCO2, BCOR, BDH2, BET1, BICC1, BIRC3, BIVM, BLOC1S6, BLTP3A, BMF, BMP2K,
BMP7, BMPR1B, BMS1, BNIP1, BOD1L1, BORCS7, BPNT1, BRD2, BRD4, BRF1, BRF2, BRI3, BRIX1, BRMS1, BRMS1L, BRPF1, BRPF3, BRWD1, BSDC1, BTBD10, BTBD8, BTG1, BTK, BUB1, C11orf58,
C11orf71, C11orf96, C12orf43, C12orf60, C12orf76, C14orf93, C17orf75, C18orf32, C19orf25, C19orf44, C1D, C1GALT1, C1orf122, C1orf35, C1orf52, C1QBP, C1QTNF1, C22orf23, C22orf46P, C3orf52, C3orf86P, C4orf33, C5orf15, C5orf22, C6orf118,
C6orf89, C9orf72, C9orf85, CAB39, CACNA1D, CACNA2D1, CACNB3, CACTIN, CACUL1, CACYBP, CALB1, CALCOCO1, CALM1, CALM3, CALR3, CAMKK2, CAPN10, CAPN14, CAPRIN2, CAPS2, CARD8, CARS1, CASC11, CASKIN2, CATSPERD,
CBFA2T2, CBX1, CBX3, CC2D2B, CCDC106, CCDC107, CCDC117, CCDC12, CCDC126, CCDC13, CCDC137, CCDC142, CCDC146, CCDC15, CCDC159, CCDC174, CCDC191, CCDC25, CCDC51, CCDC57, CCDC59, CCDC62, CCDC7, CCDC71, CCDC88A,
CCDC88C, CCDC92B, CCDC97, CCKAR, CCM2, CCNB1, CCND1, CCND3, CCNG2, CCNI, CCNK, CCNT1, CCP110, CCT2, CCT8, CD101-AS1, CDC20, CDC20-DT, CDC25A, CDC25B, CDC42BPA, CDC42EP3, CDC42SE1, CDC50A, CDC5L,
CDC6, CDCA2, CDCA5, CDH1, CDH7, CDIPT, CDIPTOSP, CDK11A, CDK12, CDK13, CDK18, CDK20, CDK5RAP1, CDK7, CDKL1, CDKN2AIP, CDV3, CEBPG, CEBPZ, CELF1, CELF6, CELSR2, CEMIP, CENPA, CENPT,
CEP128, CEP135, CEP250, CEP89, CEP95, CERCAM, CERS3, CES2, CETN2, CETN3, CFAP20, CFAP53, CFAP69, CFLAR-AS1, CGRRF1, CHCHD1, CHCHD2, CHCHD3, CHD3, CHD8, CHFR, CHIT1, CHLSN, CHM, CHMP4B,
CHMP7, CHN1, CHRM3, CHRM3-AS2, CHRNA2, CHST12, CHUK, CIAO2B, CIC, CIDEB, CIMIP6, CISD2, CIT, CIZ1, CKMT2-AS1, CKS1B, CLASP1, CLASP2, CLCN6, CLDN12, CLDN23, CLK2, CLNS1A, CLP1, CLPB,
CLTA, CLTCL1, CMARR, CMBL, CMC4, CMKLR2, CMTM3, CMTR1, CNBD2, CNEP1R1, CNIH1, CNIH4, CNNM4, CNOT11, CNOT2, CNTD1, CNTN2, CNTN4, CNTNAP2, CNTNAP4, CNTRL, COA3, COA4, COA5, COASY,
COG1, COG3, COIL, COL9A1, COLQ, COMMD1, COPA, COPS4, COPS7B, COPS8, COPS8-DT, COQ10B, COQ6, COQ8A, COX16, COX4I1, COX6A1, COX6B1, COX6B2, COX7A2, COX7A2L, COX7C, COX8A, CPAP, CPLX2,
CPNE1, CPNE4, CPT1C, CRBN, CREB5, CREBZF, CREG1, CREM, CRIP1, CROCC, CROCCP2, CRTC1, CRYBB2P1, CRYL1, CRYZL1, CS, CSMD2, CSNK1G1, CSNK1G2, CSNK1G3, CSRNP2, CSTF2T, CT75, CTDNEP1, CTNNB1,
CTSF, CTSS, CTU1, CTXN2, CUEDC1, CUEDC2, CUL2, CUL9, CWC25, CWC27, CXXC1, CXXC4-AS1, CYB561, CYB561A3, CYB5R2, CYB5R4, CYBC1, CYFIP1, CYP1B1, CYP2C23P, DAB1, DACH1, DAD1, DAP3, DBH,
DCAF11, DCAF15, DCAF8, DCAKD, DCLK3, DCLRE1B, DCP1B, DCP2, DCTN3, DCTN5, DCUN1D5, DDA1, DDAH2, DDC, DDHD2, DDI2, DDX19A, DDX19A-DT, DDX39B, DDX39B-AS1, DDX41, DDX47, DDX5, DDX50, DDX59,
DECR1, DEDD, DEMA1, DENND1A, DENND2B, DENND4A, DEPDC7, DESI2, DGAT1, DGAT2, DGAT2-DT, DGCR8, DGKD, DGUOK, DHPS, DHRS13, DHX40, DHX9, DIABLO, DIAPH1, DIAPH1-AS1, DIAPH3, DIRC3, DISP1, DKK2,
DKK3, DLEU2, DLG1, DLG4, DLX6, DMAC2, DMTF1, DNAAF10, DNAAF3, DNAAF5, DNAH8, DNAH9, DNAI1, DNAJB1, DNAJB11, DNAJB12, DNAJB4, DNAJB5, DNAJB5-DT, DNAJC1, DNAJC12, DNAJC2, DNAJC25, DNAJC25-GNG10, DNAJC27,
DNAJC27-AS1, DNAJC28, DNAJC6, DNAJC9-AS1, DNAL1, DNM1, DNM1L, DNM2, DNMT1, DOHH, DOK4, DOK6, DOK7, DONSON, DPAGT1, DPH3, DPH6, DPH6-DT, DPP6, DPP9, DPY19L1, DPYD, DR1, DRC3, DRC9,
DRG2, DROSHA, DST, DTD1, DTNA, DTNB, DTWD1, DUS3L, DUSP11, DUSP13B, DUSP16, DUSP18, DUSP23, DUSP26, DUSP5, DUSP6, DYNC2I1, DYNC2LI1, DYRK1B, DYRK4, DZIP1, E2F7, EBAG9, EEA1, EEF1A1,
EEF2, EEIG2, EEPD1, EFCAB10, EFCAB6, EFCAB6-DT, EFCAB7, EFEMP2, EFNA3, EFR3B, EFS, EGLN1, EGLN3, EHBP1, EHD3, EIF1AD, EIF1AX, EIF2A, EIF2B1, EIF2B4, EIF2B5, EIF2D, EIF3F, EIF3H, EIF4A3,
EIF4EBP2, EIF5A, EIF5A2, EIPR1, ELAPOR2, ELAVL2, ELAVL4, ELOVL1, ELOVL5, ELOVL6, ELP3, ELP5, ELP6, EMC10, EMC4, EMC8, EML2, EMSY, EMSY-DT, ENAH, ENDOG, ENKD1, ENOX2, ENPP3, ENSA,
ENSG00000004866, ENSG00000105889, ENSG00000111780, ENSG00000116957, ENSG00000130703, ENSG00000159239, ENSG00000159712, ENSG00000169093, ENSG00000177337, ENSG00000177822, ENSG00000182621, ENSG00000184220, ENSG00000185041, ENSG00000186301, ENSG00000188002, ENSG00000188185, ENSG00000196295, ENSG00000196605, ENSG00000197912, ENSG00000197943, ENSG00000199218, ENSG00000203546, ENSG00000203761, ENSG00000204060, ENSG00000204352,
ENSG00000205018, ENSG00000205105, ENSG00000205464, ENSG00000206120, ENSG00000206145, ENSG00000206828, ENSG00000212978, ENSG00000213297, ENSG00000214439, ENSG00000215146, ENSG00000215380, ENSG00000215838, ENSG00000216519, ENSG00000219681, ENSG00000220831, ENSG00000223473, ENSG00000223635, ENSG00000223745, ENSG00000224032, ENSG00000224157, ENSG00000224311, ENSG00000224505, ENSG00000224579, ENSG00000224614, ENSG00000224786,
ENSG00000224888, ENSG00000224897, ENSG00000225386, ENSG00000225742, ENSG00000226314, ENSG00000226386, ENSG00000226840, ENSG00000226859, ENSG00000227008, ENSG00000227014, ENSG00000227487, ENSG00000227492, ENSG00000227775, ENSG00000227813, ENSG00000227946, ENSG00000228044, ENSG00000228265, ENSG00000228782, ENSG00000228801, ENSG00000228933, ENSG00000229334, ENSG00000229530, ENSG00000229539, ENSG00000229666, ENSG00000229944,
ENSG00000230658, ENSG00000230796, ENSG00000230914, ENSG00000231099, ENSG00000232022, ENSG00000232909, ENSG00000233111, ENSG00000233396, ENSG00000233578, ENSG00000233860, ENSG00000234494, ENSG00000234509, ENSG00000234789, ENSG00000235084, ENSG00000235280, ENSG00000235371, ENSG00000236274, ENSG00000236617, ENSG00000237193, ENSG00000237301, ENSG00000237352, ENSG00000237609, ENSG00000237945, ENSG00000238018, ENSG00000238287,
ENSG00000239523, ENSG00000239911, ENSG00000239969, ENSG00000240759, ENSG00000241098, ENSG00000242816, ENSG00000243193, ENSG00000243300, ENSG00000243538, ENSG00000245322, ENSG00000245750, ENSG00000245904, ENSG00000245958, ENSG00000246250, ENSG00000247199, ENSG00000248101, ENSG00000248925, ENSG00000249898, ENSG00000251011, ENSG00000251298, ENSG00000251304, ENSG00000251537, ENSG00000253445, ENSG00000253477, ENSG00000253590,
ENSG00000253669, ENSG00000253695, ENSG00000254192, ENSG00000254518, ENSG00000254860, ENSG00000254906, ENSG00000255085, ENSG00000255104, ENSG00000255139, ENSG00000255568, ENSG00000255663, ENSG00000255835, ENSG00000255992, ENSG00000256100, ENSG00000256646, ENSG00000256725, ENSG00000256950, ENSG00000257052, ENSG00000257155, ENSG00000257303, ENSG00000257355, ENSG00000257489, ENSG00000257800, ENSG00000258457, ENSG00000258752,
ENSG00000258754, ENSG00000258957, ENSG00000259060, ENSG00000259115, ENSG00000259132, ENSG00000259235, ENSG00000259349, ENSG00000259370, ENSG00000259720, ENSG00000259943, ENSG00000260159, ENSG00000260170, ENSG00000260233, ENSG00000260338, ENSG00000260342, ENSG00000260404, ENSG00000260430, ENSG00000260475, ENSG00000260519, ENSG00000260669, ENSG00000260714, ENSG00000260910, ENSG00000260927, ENSG00000261002, ENSG00000261242,
ENSG00000261423, ENSG00000261439, ENSG00000261514, ENSG00000261575, ENSG00000261606, ENSG00000261717, ENSG00000262660, ENSG00000262879, ENSG00000264031, ENSG00000264174, ENSG00000264914, ENSG00000266904, ENSG00000267001, ENSG00000267059, ENSG00000267110, ENSG00000267173, ENSG00000267174, ENSG00000267280, ENSG00000267471, ENSG00000267581, ENSG00000267676, ENSG00000268163, ENSG00000268173, ENSG00000268266, ENSG00000268564,
ENSG00000268643, ENSG00000268750, ENSG00000268790, ENSG00000268858, ENSG00000268889, ENSG00000269014, ENSG00000269038, ENSG00000269107, ENSG00000269110, ENSG00000269145, ENSG00000269473, ENSG00000269476, ENSG00000269811, ENSG00000269921, ENSG00000270177, ENSG00000270316, ENSG00000270405, ENSG00000270705, ENSG00000270866, ENSG00000270982, ENSG00000271443, ENSG00000271526, ENSG00000271616, ENSG00000271784, ENSG00000272523,
ENSG00000272524, ENSG00000272645, ENSG00000272662, ENSG00000272677, ENSG00000272721, ENSG00000272772, ENSG00000272921, ENSG00000273025, ENSG00000273062, ENSG00000273084, ENSG00000273249, ENSG00000273255, ENSG00000273297, ENSG00000273299, ENSG00000273472, ENSG00000273734, ENSG00000274430, ENSG00000274468, ENSG00000275038, ENSG00000275372, ENSG00000275634, ENSG00000276089, ENSG00000276784, ENSG00000276805, ENSG00000277496,
ENSG00000277583, ENSG00000277602, ENSG00000278958, ENSG00000278966, ENSG00000279093, ENSG00000279259, ENSG00000279407, ENSG00000279613, ENSG00000279840, ENSG00000279939, ENSG00000279976, ENSG00000279988, ENSG00000280129, ENSG00000280217, ENSG00000280233, ENSG00000280303, ENSG00000280331, ENSG00000280365, ENSG00000280426, ENSG00000280671, ENSG00000280987, ENSG00000281311, ENSG00000282413, ENSG00000282682, ENSG00000282870,
ENSG00000282995, ENSG00000283156, ENSG00000283201, ENSG00000283549, ENSG00000283619, ENTPD1-AS1, ENTR1, ENY2, EOLA1, EOLA1-DT, EOLA2, EOLA2-DT, EPAS1, EPHA3, EPHB4, EPM2A-DT, EPRS1, EPS15-AS1, EPS8L1, ERCC3, ERCC4, ERCC6L, ERF, ERLIN2, ESCO1,
ESCO2, ESF1, ESRRG, ESS2, ESYT1, ETFB, ETV5, EVI5L, EWSR1, EXD2, EXO1, EXO5, EXOC4, EXOSC3, EXOSC5, EXOSC6, EXOSC8, EXTL3, EXTL3-AS1, EYA3, EYS, FAAP20, FAAP24, FAF2, FAM111B,
FAM114A2, FAM117A, FAM120A, FAM120AOS, FAM131A, FAM13C, FAM149A, FAM163A, FAM163B, FAM185A, FAM204A, FAM216A, FAM219A, FAM219B, FAM220A, FAM227B, FAM76A, FAM9B, FAN1, FANCA, FANCB, FASTKD1, FASTKD5, FAXC, FAXDC2,
FBXL12, FBXL13, FBXL17, FBXL2, FBXL7, FBXL9P, FBXO22, FBXO24, FBXO28, FBXO31, FBXO34, FBXO34-AS1, FBXO36, FBXO38, FBXO4, FBXO42, FBXO46, FBXO48, FBXO7, FBXW7, FBXW8, FCF1, FCRL3-AS1, FDXR, FEM1A,
FER1L4, FERRY3, FGD4, FGGY, FH, FHL1, FHL1P1, FIG4, FKBP14, FLAD1, FLRT3, FMN1, FMN2, FMO4, FMO5, FNDC3A, FNDC5, FNIP2, FNTB, FOXD1, FOXJ3, FOXN2, FOXRED2, FPGS, FREM1,
FRG1, FRG1-DT, FRG1CP, FRMD4A, FSTL5, FTO, FUBP1, FUT8, FUZ, FYN, FZD3, G3BP1, GAA, GABPA, GABPB2, GABRB3, GALK2, GALM, GALNT11, GALNT7, GALNTL6, GAN, GARIN5A, GARNL3, GARRE1,
GAS1RR, GAS5, GATAD1, GATB, GBA1, GBF1, GCDH, GDF5, GDF9, GEMIN5, GFER, GFI1B, GFM1, GFPT2, GFRA2, GFRA3, GGA1, GGA2, GGCX, GID4, GIHCG, GIPC1, GIPC2, GLA, GLB1,
GLE1, GLI1, GLIPR1L1, GLOD4, GLS2, GLYATL1, GMCL1, GMEB1, GNAI2, GNB2, GNB5, GNE, GNG2, GNL1, GNL2, GNL3, GNPNAT1, GOLGA4-AS1, GOLIM4, GOLPH3L, GON7, GORAB, GORAB-AS1, GORASP2, GOSR1,
GOT2, GPALPP1, GPAM, GPATCH3, GPATCH8, GPC5, GPCPD1, GPKOW, GPN3, GPR161, GPR199P, GPR39, GPT2, GPX1, GRAMD4, GRINA, GRIPAP1, GRK5, GRN, GRPEL1, GSAP, GSDME, GSPT1, GSTCD, GSTM2,
GSTP1, GTF2B, GTF2F2, GTF2H3, GTF2H4, GTF2IP12, GTF2IRD1, GTF2IRD1P1, GTF3C3, GTPBP1, GTPBP2, GTPBP3, GTPBP8, GUCY1B1, GUSBP11, GVQW3, GXYLT2, GYS1, H1-5, H2AC12, H2AX, H2AZ1, H2AZ2-DT, H2BC12, H2BC18,
H2BC9, H3-3B, H3C1, H3P41, H4C13, H6PD, HACD2, HACE1, HACL2, HAUS5, HAUS5-DT, HAX1, HDAC9, HDDC2, HDGF, HDGFL2, HDX, HEATR1, HECA, HECTD2, HECTD4, HELB, HELQ, HERC5, HERPUD2,
HERPUD2-AS1, HESX1, HEXD, HEXIM1, HEXIM2, HGS, HIBCH, HIKESHI, HINT1, HIP1, HIPK1, HIPK1-AS1, HK1, HK3, HM13, HMCN2, HMG20A, HMGB1, HMGN1, HMOX2, HNRNPA1, HNRNPA2B1, HNRNPA3P11, HNRNPC, HNRNPD,
HNRNPH1, HNRNPH2, HNRNPH3, HNRNPKP3, HNRNPLL, HNRNPUL1, HOMER1, HOMER2, HOXD9, HS2ST1, HSD11B1L, HSD17B10, HSD17B11, HSD17B14, HSD17B7, HSP90AA1, HSPB1, HSPB6, HSPBP1, HSPD1, HSPE1, HSPE1-MOB4, HTD2, HUS1, HYOU1,
IARS1, IBTK, ICA1, ID2, ID2-AS1, ID4, IDH1, IDH2, IER5, IER5L, IFI6, IFRD1, IFRD2, IFT20, IFT27, IFT46, IFT54, IFT70A, IFTAP, IGF2BP3, IGF2R, IGFBP3, IGHMBP2, IK, IL11RA,
IL12A, IL1R1, ILF3, ILF3-DT, ILK, IMMP2L, IMPDH1, INO80, INO80B, INO80B-WBP1, INPP5B, INPP5F, INSIG2, INTS12, INTS13, INTS2, INTS5, INTS8, IPO13, ISG20L2, ISY1, ISY1-RAB43, ITGA5, ITGB1, ITGB3BP
